microRNA: gga-miR-6545-3p
Species: Gallus gallus
Database: miRDB v6.0
Method: targets predicted by MirTarget, scored from 50 to 100; a score above 80 is most likely real

Predicted targets, score 80 to 90 (42):
SMG7, CIB3, PXDC1, KICS2, RGS9, FAM168B, CDK6, E2F4, TNFRSF13B, RAD51B, GREM2, TTYH3, EPHX1, VAMP7, SORBS1, PFN2, FGD6, FBXO11, TIE1, GALNT15, AREL1, XKR4, PPME1, NCOR1, SLC37A3,
AAGAB, STOX2, HMP19, SLC26A3, TCIM, GLCE, UBR3, HS3ST3A1, CDK3, PPM1A, MAP2K5, COG5, DCTN5, NME2, STX17, PRKCA, AKR1E2

Predicted targets, score 90 to 100 (23):
- PTGFRN (prostaglandin F2 receptor inhibitor)
- TMEM200A (transmembrane protein 200A)
- GPRC5A (G protein-coupled receptor class C group 5 member A)
- RAB7A (RAB7A, member RAS oncogene family)
- TNFSF15 (tumor necrosis factor superfamily member 15)
- KLHL5 (kelch like family member 5)
- LAPTM5 (lysosomal protein transmembrane 5)
- KLF9 (Kruppel like factor 9)
- DESI2 (desumoylating isopeptidase 2)
- SCUBE3 (signal peptide, CUB domain and EGF like domain containing 3)
- CADM2 (cell adhesion molecule 2)
- GRAMD1B (GRAM domain containing 1B)
- ELL2 (elongation factor for RNA polymerase II 2)
- BTC (betacellulin)
- ASB14 (ankyrin repeat and SOCS box containing 14)
- LZTS3 (leucine zipper tumor suppressor family member 3)
- ARHGDIA (Rho GDP dissociation inhibitor alpha)
- SEC62 (SEC62 homolog, preprotein translocation factor)
- FGF6 (fibroblast growth factor 6)
- HEYL (hes related family bHLH transcription factor with YRPW motif like)
- LHX6 (LIM homeobox 6)
- ZDHHC1 (zinc finger DHHC-type containing 1)
- ZDHHC18 (zinc finger, DHHC-type containing 18)

Transcript models since retired from RefSeq, score 80 or more (68):
XM_004939475, XM_004941065, XM_004943933, XM_004944097, XM_004947466, XM_015276553, XM_015276555, XM_015276556, XM_015279837, XM_015280970, XM_015280979, XM_015281965, XM_015283535, XM_015283933, XM_015285667, XM_015287475, XM_015287683, XM_015288470, XM_015288471, XM_015288472, XM_015288473, XM_015288475, XM_015288476, XM_015288477, XM_015288478,
XM_015288480, XM_015288481, XM_015288482, XM_015288484, XM_015288485, XM_015288486, XM_015288487, XM_015288488, XM_015288489, XM_015288490, XM_015288491, XM_015288492, XM_015288493, XM_015288494, XM_015288495, XM_015288496, XM_015288497, XM_015288498, XM_015288499, XM_015288500, XM_015288504, XM_015288508, XM_015288509, XM_015288510, XM_015288511,
XM_015288514, XM_015288515, XM_015288518, XM_015288520, XM_015289957, XM_015292209, XM_015292210, XM_015292212, XM_015292214, XM_015294008, XM_015294250, XM_015297152, XM_015297153, XM_015297154, XM_015297549, XM_015300196, XM_015300197, XM_015301230
